microRNA set: GO0016790 thiolester hydrolase activity
Species: Homo sapiens
Database: miEAA, miRWalk GO mature

microRNAs (8):
- hsa-miR-10a-5p
- hsa-miR-10b-5p
- hsa-miR-16-5p
- hsa-miR-320e
- hsa-miR-331-3p
- hsa-miR-335-5p
- hsa-miR-3928-3p
- hsa-miR-98-5p
